Organism: Homo sapiens
Source: DisGeNET, curated associations
Class: Disease or Syndrome

Associated genes (37):
- NDUFA9 (NADH:ubiquinone oxidoreductase subunit A9): score 0.50; CLINGEN, GENOMICS_ENGLAND; 5 papers
- NDUFS3 (NADH:ubiquinone oxidoreductase core subunit S3): score 0.50; CLINGEN, GENOMICS_ENGLAND; 10 papers
- NDUFS8 (NADH:ubiquinone oxidoreductase core subunit S8): score 0.50; CLINGEN, GENOMICS_ENGLAND; 10 papers
- BCS1L (BCS1 ubiquinol-cytochrome c reductase complex chaperone): score 0.30; CLINGEN; 6 papers
- COX10 (cytochrome c oxidase assembly factor heme A:farnesyltransferase COX10): score 0.30; CLINGEN; 7 papers
- COX15 (cytochrome c oxidase assembly factor COX15): score 0.30; CLINGEN; 6 papers
- NDUFA1 (NADH:ubiquinone oxidoreductase subunit A1): score 0.30; CLINGEN; 10 papers
- NDUFA2 (NADH:ubiquinone oxidoreductase subunit A2): score 0.30; CLINGEN; 9 papers
- NDUFA10 (NADH:ubiquinone oxidoreductase subunit A10): score 0.30; CLINGEN; 5 papers
- NDUFS1 (NADH:ubiquinone oxidoreductase core subunit S1): score 0.30; CLINGEN; 12 papers
- NDUFV1 (NADH:ubiquinone oxidoreductase core subunit V1): score 0.30; CLINGEN; 10 papers
- NDUFS4 (NADH:ubiquinone oxidoreductase subunit S4): score 0.30; CLINGEN; 12 papers
- NDUFV2 (NADH:ubiquinone oxidoreductase core subunit V2): score 0.30; CLINGEN; 2 papers
- PDHA1 (pyruvate dehydrogenase E1 subunit alpha 1): score 0.30; CLINGEN; 8 papers
- SDHA (succinate dehydrogenase complex flavoprotein subunit A): score 0.30; CLINGEN; 8 papers
- SURF1 (SURF1 cytochrome c oxidase assembly factor): score 0.30; CLINGEN; 9 papers
- SUCLG1 (succinate-CoA ligase GDP/ADP-forming subunit alpha): score 0.30; CLINGEN; 9 papers
- SUCLA2 (succinate-CoA ligase ADP-forming subunit beta): score 0.30; CLINGEN; 13 papers
- SCO2 (synthesis of cytochrome C oxidase 2): score 0.30; CLINGEN; 7 papers
- LRPPRC (leucine rich pentatricopeptide repeat containing): score 0.30; CLINGEN; 8 papers
- FARS2 (phenylalanyl-tRNA synthetase 2, mitochondrial): score 0.30; CLINGEN; 7 papers
- ETHE1 (ETHE1 persulfide dioxygenase): score 0.30; CLINGEN; 10 papers
- UQCRQ (ubiquinol-cytochrome c reductase complex III subunit VII): score 0.30; CLINGEN; 2 papers
- TACO1 (translational activator of cytochrome c oxidase I): score 0.30; CLINGEN; 3 papers
- TTC19 (tetratricopeptide repeat domain 19): score 0.30; CLINGEN; 8 papers
- PTCD3 (pentatricopeptide repeat domain 3): score 0.30; CLINGEN; 3 papers
- FOXRED1 (FAD dependent oxidoreductase domain containing 1): score 0.30; CLINGEN; 6 papers
- IARS2 (isoleucyl-tRNA synthetase 2, mitochondrial): score 0.30; CLINGEN; 4 papers
- NDUFA12 (NADH:ubiquinone oxidoreductase subunit A12): score 0.30; CLINGEN; 3 papers
- NARS2 (asparaginyl-tRNA synthetase 2, mitochondrial): score 0.30; CLINGEN; 2 papers
- SLC19A3 (solute carrier family 19 member 3): score 0.30; CLINGEN; 10 papers
- GFM2 (GTP dependent ribosome recycling factor mitochondrial GFM2): score 0.30; CLINGEN; 4 papers
- GFM1 (G elongation factor mitochondrial 1): score 0.30; CLINGEN; 6 papers
- NDUFAF6 (NADH:ubiquinone oxidoreductase complex assembly factor 6): score 0.30; GENOMICS_ENGLAND; 1 papers
- NDUFS7 (NADH:ubiquinone oxidoreductase core subunit S7): score 0.30; CLINGEN; 7 papers
- PET100 (PET100 cytochrome c oxidase chaperone): score 0.30; CLINGEN; 4 papers
- PET117 (PET117 cytochrome c oxidase chaperone): score 0.30; CLINGEN; 3 papers

Disease: LEIGH SYNDROME DUE TO MITOCHONDRIAL COMPLEX I DEFICIENCY
UMLS: C1838951
